Organism: Homo sapiens
Source: Harmonizome dataset Reactome Pathways 2014
Set type: pathway

Genes (9):
- PREB (prolactin regulatory element binding)
- SAR1B (secretion associated Ras related GTPase 1B)
- SEC13 (SEC13 homolog, nuclear pore and COPII component)
- SEC23A (SEC23 homolog A, COPII component)
- SEC24A (SEC24 homolog A, COPII component)
- SEC24B (SEC24 homolog B, COPII component)
- SEC24C (SEC24 homolog C, COPII component)
- SEC24D (SEC24 homolog D, COPII component)
- SEC31A (SEC31 homolog A, COPII component)

Gene set: ER to Golgi Transport
The directed movement of substances from the endoplasmic reticulum (ER) to the Golgi, mediated by COP II vesicles. Small COP II coated vesicles form from the ER and then fuse directly with the cis-Golgi. Larger structures are transported along microtubules to the cis-Golgi. (Gene Ontology, GO_0006888)
